# Prtg

Organism: Mus musculus
Source: miEAA, miRTarBase mature

microRNAs (6):
mmu-miR-124-3p, mmu-miR-1964-5p, mmu-miR-208a-5p, mmu-miR-5101, mmu-miR-5114, mmu-miR-703
